# Fibro-obliterative bile-duct lesion

Organism: Homo sapiens
Source: Human Phenotype Ontology gene annotations

A condition in which the lumen of a bile duct has been filled by fibrous scar material, in effect replacing the bile duct with a fibrous scar.

Genes with this phenotype in their diseases (1):
- ZFYVE19 (zinc finger FYVE-type containing 19): cholestasis, progressive familial intrahepatic, 9 (OMIM:619849, 3/3)

Identifier: HP:0034328
Synonyms: Fibro-obliterative bile-duct scarring; Fibro-obliterative loss of bile ducts
Parent terms: is a Abnormal intrahepatic bile duct morphology
